Organism: Homo sapiens
Source: Enrichr library Rummagene kinases
Set type: gene sets mined from supplementary tables of open-access papers
Resource: https://rummagene.com/

Genes (52):
ARMCX1, ARMCX3, ARMCX4, ARMCX5, ARMCX5-GPRASP2, ARMCX6, BEX1, BEX2, BEX4, CLDN2, COL4A5, COL4A6, DNAAF6, FAM199X, FRMPD3, GLA, GPRASP2, H2BW1, MID2, MORC4, NCBP2, NCBP2L, NRK, NUP62CL, NXF2,
NXF2B, NXF3, PLP1, PRPS1, PSMD10, PWWP3B, RAB40A, RAB40AL, RAB40B, RAB9B, RADX, RBM41, RIPPLY1, RPL36A, SERPINA7, SLC25A53, TCEAL3, TCEAL5, TCEAL7, TCEAL8, TCP11X2, TMSB15A, TSC22D3, VSIG1, ZCCHC12,
ZCCHC18, ZMAT1

Set: PMC7825356-8844261.f3.docx-37-BTK BTK
Study: PMC7825356
